# calcium ion binding

Organism: Macaca mulatta
Source: Gene Ontology annotations
Aspect: molecular function
Evidence codes: IBA biological aspect of ancestor; IEA electronic annotation; ISS sequence or structural similarity

Binding to a calcium ion (Ca2+).

Genes annotated directly (2):
- SPOCK1 (SPARC (osteonectin), cwcv and kazal like domains proteoglycan 1): enables, IEA; IBA; ISS
- PLSCR1 (phospholipid scramblase 1): enables, ISS

Genes annotated directly: enables, IEA (484):
LTBP4, ASPN, MAN1A1, MMP13, PPP2R3A, CDH2, LOC697761, ENPP3, ANXA9, JAG1, CABP1, LOC114669841, DLK1, LOXL2, ZZEF1, EGFL8, SLIT2, SNCB, SELP, BMP1, EFCAB7, NOTCH4, PLCB1, PCDHAC2, PLCH1,
NIN, PCDH17, PRRG4, CFI, PITPNM2, EPS15L1, AMY2B, GAS6, TMEM63B, ANKRD42, EGFL7, PLCB3, SULF2, SNED1, CELSR1, HMCN2, NPNT, PLA2G12A, SLC25A25, GSN, PRF1, APCS, RYR3, GPD2, EDEM2,
EDIL3, CBLB, PITPNM1, DLL4, CAPN9, CBL, PADI4, DCHS2, F2, CAPN14, EFEMP1, TBC1D8B, ADGRE2, DUOX1, CALML4, PADI2, RET, ADGRV1, DNER, SPTA1, SCUBE1, FBLN2, LRP8, MAN1A2, CRTAC1,
BGLAP, ANXA6, CALB2, CFL1, F7HKL3, C1R, CRELD2, EHD3, THBD, PVALEF, PCDHB7, ANXA7, PCDHB4, RASGRP3, PPEF1, PCDHB5, PLS3, RHOT2, CDH13, MASP2, ANXA13, DUOX2, EFCAB14, F6S8K5, CEMIP2,
A0A1D5R5G3, CELSR3, COMP, TKT, CALR3, CETN3, FSTL1, PCDHB8, EFHC2, CANT1, PCDH11X, PADI3, MACF1, CDHR5, AHRR, PCDHB13, S100A1, CDH24, EDEM1, CGREF1, C1S, ANKEF1, CABP4, TPO, ACAN,
MATN1, SULF1, ITGA5, SRR, CDH9, TTYH3, MYL4, PADI1, NOTCH3, CALU, CRELD1, CDH5, VIL1, LOC699998, VWCE, PGM1, FKBP7, AMELX, SMOC1, FBLN1, CAPS, DLL1, CDH23, CD93, PLS1,
SLC25A24, FBN3, CRB2, ADGRL4, MYL9, CDHR1, CBLC, CDH11, LOC701476, NELL2, TRPM2, LTBP2, CDH1, PITPNM3, RPTN, CDH3, NAALADL1, EFCAB10, ASTN2, EFCAB8, HEG1, ITGB1BP2, PKD2L2, PCDH19, NECAB3,
REPS2, PCDHB12, FBLN5, SPP1, NOL3, LOC114677048, MYL1, CAPS2, ADGRL3, CCDC47, EGF, DGKB, LRP4, ANXA1, MCC, RCVRN, GNPTAB, GAS7, CDH26, DST, CALN1, PRRG1, ADGRE5, UMODL1, LOC710137,
MEGF8, LALBA, MEGF6, DYSF, DLL3, MYL6B, LDLR, PPP3R1, ITSN2, CAPN8, RASGRP1, EFCAB5, CABP2, PAMR1, LPCAT2, ACER3, PCDH12, RASGRP2, PCDHA10, LRP1, PCDHGC5, SCUBE2, TRPM4, THBS3, CLEC4E,
PDCD6, NELL1, SPTAN1, PLCD1, LOC695935, CRACR2A, CACNA1E, NECAB2, PCDHB14, LOC695041, A0A5F8APL3, FAT1, CLEC4A, NECAB1, F6T3S2, HPGDS, CD320, PCDHB16, GALNT3, THBS4, PCDH8, EPDR1, FSTL5, HSPG2, TNFAIP6,
DCHS1, RYR2, DNAH7, SWAP70, PCDH1, MYL12A, PCDHGB6, NKD2, CAPN3, TTN, A0A5F7ZGD0, MCFD2, CRACR2B, TUBB4A, FKBP14, CACNA1B, MYL3, CLSTN1, MYL12B, DLK2, MELK, EPS15, PRRG3, ADGRE1, SCUBE3,
LTBP1, CALM3, CLSTN3, ITPR3, PPP2R3C, CDH15, NCAN, EFHB, PEF1, FBN2, PCDHB2, SYT5, LRP2, MAN1B1, LETM1, ANXA5, SLIT3, CLSTN2, SGCA, HMCN1, GLCE, PLCZ1, FAT4, LRP1B, DRC8,
TBC1D9B, PLCH2, TLL2, THBS2, REPS1, EHD1, PCDHGB5, FSTL4, SUSD1, EFCAB6, CCBE1, ITSN1, PCDHA9, EFHC1, LPL, PLCG1, CDH6, RAB11FIP4, EFCAB11, ACTN1, PON1, CDH4, SYT2, ANXA4, CDH17,
PCDHA13, TNNC2, ANXA11, SVEP1, NID2, PROZ, EGFL6, TTYH2, CABP5, ENPP2, MYL6, RAB11FIP3, DAG1, EFCAB12, PCDHB1, TLL1, CUBN, SNCA, CRB1, CLEC6A, F9, CAPSL, ALPL, FKBP9, UNC13C,
LOC717686, EHD4, PCDHGA11, ITLN1, PCDH10, CDH16, CAPN1, THBS1, FAT2, VLDLR, F7GYM2, BCL2L10, PCDH9, AGRN, ACTN4, MATN4, SYT1, MATN3, MMRN1, PLSCR3, ANXA3, OTOL1, P4HTM, CDH12, CAPNS1,
CDH22, LOC114669773, FBN1, A0A5F8AUC0, PRKCSH, ITGB1, RAB44, VWA2, SLC25A23, NOX5, F10, CAMKK2, CD248, EDEM3, TBC1D9, PLCD4, PKDREJ, CDH7, VCAN, ATP2A2, EFCC1, CAPN2, LOC699873, PCDH20, ACTN3,
ANXA10, USP32, SMOC2, BRAF, LCP1, CALM2, A0A5F8A465, IQGAP1, CDHR2, CDH19, CRP, PLCB4, ATP2A1, DGKG, LPCAT1, CAPN11, CDH8, LTBP3, PROC, SPATA21, PCDHGC3, NID1, PRRG2, EEF2K, PCDH18,
CELSR2, TTYH1, RGN, EHD2, PCDH15, CDH20, A0A1D5QH92, JAG2, AOC1, RASGRP4, TGM2, PCDH7, MGP, CAPN12, SLIT1, NINL, UNC13A, LOC694628, ANXA2, PROS1, MAN1C1, SLC25A13, MATN2, CDH18, CDH10,
SLC25A12, F7, PLCD3, UNC13B, NKD1, PLCB2, TCHH, UMOD, ACTN2, RHOT1, TMEM87B, NOTCH2, PLA2G12B, F12, NOTCH1, DGKA, OIT3, MMP12, A0A5F8AER7, EFCAB9, PCDHB3, MASP1, PADI6, TGM3, EFEMP2,
RASEF, CLN6, PPEF2, LOC698874, RHBDL3, FKBP10, IDS, LOC713027, CABP7

Genes annotated directly: enables, IBA; IEA (80):
- A0A1D5R8D2
- A0A5F7ZRN1
- A0A5F8ABP8
- A0A5F8AJB8
- A0A5F8ANS3
- CABS1 (calcium binding protein, spermatid associated 1)
- CABYR (calcium binding tyrosine phosphorylation regulated)
- CALB1 (calbindin 1)
- CALML3 (calmodulin like 3)
- CALML5 (calmodulin like 5)
- CALML6 (calmodulin like 6)
- CALR (calreticulin)
- CASQ1 (calsequestrin 1)
- CASQ2 (calsequestrin 2)
- CASR (calcium sensing receptor)
- CETN1 (centrin 1)
- CHP1 (calcineurin like EF-hand protein 1)
- CHP2 (calcineurin like EF-hand protein 2)
- CIB2 (calcium and integrin binding family member 2)
- CIB3 (calcium and integrin binding family member 3)
- CLXN (calaxin)
- CRNN (cornulin)
- DHH (desert hedgehog signaling molecule)
- DSC1 (desmocollin 1)
- DSC2 (desmocollin 2)
- DSG1 (desmoglein 1)
- DSG2 (desmoglein 2)
- DSG3 (desmoglein 3)
- DSG4 (desmoglein 4)
- F6QJ34
- FSCB (fibrous sheath CABYR binding protein)
- GCA (grancalcin)
- GUCA1A (guanylate cyclase activator 1A)
- GUCA1C (guanylate cyclase activator 1C)
- HPCA (hippocalcin)
- HPCAL4 (hippocalcin like 4)
- IHH (Indian hedgehog signaling molecule)
- KCNIP3 (potassium voltage-gated channel interacting protein 3)
- LOC114669762
- LOC114669852
- LOC713189
- LOC714943 (protein S100-A7)
- LOC717517 (group 10 secretory phospholipase A2)
- LOC721827 (oncomodulin)
- MCTP1 (multiple C2 and transmembrane domain containing 1)
- MCTP2 (multiple C2 and transmembrane domain containing 2)
- MICU3 (mitochondrial calcium uptake family member 3)
- MYL2 (myosin light chain 2)
- MYL5 (myosin light chain 5)
- MYL7 (myosin light chain 7)
- NUCB1 (nucleobindin 1)
- OC90 (otoconin 90)
- OCM (oncomodulin)
- PCP4 (Purkinje cell protein 4)
- PKD2L1 (polycystin 2 like 1, transient receptor potential cation channel)
- PLA2G1B (phospholipase A2 group IB)
- PLA2G2A (phospholipase A2 group IIA)
- PLA2G2C (phospholipase A2 group IIC)
- PLA2G2D (phospholipase A2 group IID)
- PLA2G2E (phospholipase A2 group IIE)
- PLA2G4A (phospholipase A2 group IVA)
- PLA2G4B (phospholipase A2 group IVB)
- PLA2G4D (phospholipase A2 group IVD)
- PLA2G4E (phospholipase A2 group IVE)
- PLA2G4F (phospholipase A2 group IVF)
- RCN3 (reticulocalbin 3)
- S100A11 (S100 calcium binding protein A11)
- S100A12 (S100 calcium binding protein A12)
- S100A2 (S100 calcium binding protein A2)
- S100A4 (S100 calcium binding protein A4)
- S100A5 (S100 calcium binding protein A5)
- S100A6 (S100 calcium binding protein A6)
- S100A8 (S100 calcium binding protein A8)
- S100A9 (S100 calcium binding protein A9)
- S100G (S100 calcium binding protein G)
- S100P (S100 calcium binding protein P)
- SCGN (secretagogin, EF-hand calcium binding protein)
- SHH (sonic hedgehog signaling molecule)
- STIM2 (stromal interaction molecule 2)
- TESC (tescalcin)

Genes annotated directly: enables, IEA; IBA (41):
- MICU2 (mitochondrial calcium uptake 2)
- AIF1 (allograft inflammatory factor 1)
- KCNIP2 (potassium voltage-gated channel interacting protein 2)
- PLA2G2F (phospholipase A2 group IIF)
- EFHD1 (EF-hand domain family member D1)
- SDF4 (stromal cell derived factor 4)
- HPCAL1 (hippocalcin like 1)
- SPARC (secreted protein acidic and cysteine rich)
- SPARCL1 (SPARC like 1)
- PVALB (parvalbumin)
- C2CD5 (C2 calcium dependent domain containing 5)
- MYL11 (myosin light chain 11)
- CANX (calnexin)
- AOAH (acyloxyacyl hydrolase)
- CIB4 (calcium and integrin binding family member 4)
- CETN2 (centrin 2)
- NCS1 (neuronal calcium sensor 1)
- AIF1L (allograft inflammatory factor 1 like)
- EFHD2 (EF-hand domain family member D2)
- GUCA1B (guanylate cyclase activator 1B)
- SPOCK3 (SPARC (osteonectin), cwcv and kazal like domains proteoglycan 3)
- MYL10 (myosin light chain 10)
- KCNIP4 (potassium voltage-gated channel interacting protein 4)
- PLA2G5 (phospholipase A2 group V)
- CIB1 (calcium and integrin binding 1)
- S100A16 (S100 calcium binding protein A16)
- VSNL1 (visinin like 1)
- RCN1 (reticulocalbin 1)
- TPT1 (tumor protein, translationally-controlled 1)
- MICU1 (mitochondrial calcium uptake 1)
- CALM1 (calmodulin 1)
- CLGN (calmegin)
- S100B (S100 calcium binding protein B)
- PKD2 (polycystin 2, transient receptor potential cation channel)
- RCN2 (reticulocalbin 2)
- NUCB2 (nucleobindin 2)
- DSC3 (desmocollin 3)
- SRI (sorcin)
- NCALD (neurocalcin delta)
- KCNIP1 (potassium voltage-gated channel interacting protein 1)
- SPOCK2 (SPARC (osteonectin), cwcv and kazal like domains proteoglycan 2)

Genes annotated directly: enables, IEA; ISS (5):
CLEC3B, GJB2, PPP3CB, SELL, TNNC1

Genes annotated directly: enables, IBA (12):
- ITPR2 (inositol 1,4,5-trisphosphate receptor type 2)
- LOC718510
- STIM1 (stromal interaction molecule 1)
- S100A10 (S100 calcium binding protein A10)
- OTOF (otoferlin)
- S100A3 (S100 calcium binding protein A3)
- A0A5F7ZLK6
- ITPR1 (inositol 1,4,5-trisphosphate receptor type 1)
- ESYT1 (extended synaptotagmin 1)
- ESYT2 (extended synaptotagmin 2)
- A0A5F7ZKB9
- ESYT3 (extended synaptotagmin 3)

Identifier: GO:0005509
Parent terms: is a metal ion binding
Child terms with annotated genes: calcium ion binding involved in regulation of presynaptic cytosolic calcium ion concentration (2); calcium ion binding involved in regulation of postsynaptic cytosolic calcium ion concentration (1)
